microRNA set: protein-cysteine methyltransferase activity (GO:0106363)
Species: Homo sapiens
Database: miEAA, GO Annotations indirect mature

microRNAs (144):
hsa-let-7d-5p, hsa-miR-101-3p, hsa-miR-106a-3p, hsa-miR-1178-5p, hsa-miR-1180-3p, hsa-miR-1227-3p, hsa-miR-1250-3p, hsa-miR-129-1-3p, hsa-miR-129-2-3p, hsa-miR-1293, hsa-miR-1301-3p, hsa-miR-130b-5p, hsa-miR-142-3p, hsa-miR-143-3p, hsa-miR-16-5p, hsa-miR-17-5p, hsa-miR-183-3p, hsa-miR-185-3p, hsa-miR-18a-3p, hsa-miR-192-5p, hsa-miR-193a-3p, hsa-miR-193b-3p, hsa-miR-194-5p, hsa-miR-199a-3p, hsa-miR-199b-3p,
hsa-miR-200b-3p, hsa-miR-200c-3p, hsa-miR-2052, hsa-miR-2116-3p, hsa-miR-215-5p, hsa-miR-218-5p, hsa-miR-2276-3p, hsa-miR-26a-1-3p, hsa-miR-26a-2-3p, hsa-miR-27a-3p, hsa-miR-27b-3p, hsa-miR-29a-3p, hsa-miR-29b-3p, hsa-miR-29c-3p, hsa-miR-29c-5p, hsa-miR-302c-3p, hsa-miR-302c-5p, hsa-miR-30a-3p, hsa-miR-30c-1-3p, hsa-miR-30c-2-3p, hsa-miR-30d-3p, hsa-miR-30e-3p, hsa-miR-3121-5p, hsa-miR-3127-5p, hsa-miR-3129-5p,
hsa-miR-3143, hsa-miR-3153, hsa-miR-3184-5p, hsa-miR-320a-3p, hsa-miR-320b, hsa-miR-328-5p, hsa-miR-335-5p, hsa-miR-340-5p, hsa-miR-363-5p, hsa-miR-3660, hsa-miR-3689d, hsa-miR-369-5p, hsa-miR-374a-5p, hsa-miR-3918, hsa-miR-3926, hsa-miR-3942-3p, hsa-miR-423-5p, hsa-miR-4436b-3p, hsa-miR-4452, hsa-miR-4483, hsa-miR-450a-1-3p, hsa-miR-450b-5p, hsa-miR-4526, hsa-miR-4528, hsa-miR-4632-5p,
hsa-miR-4660, hsa-miR-4668-5p, hsa-miR-4670-3p, hsa-miR-4675, hsa-miR-4699-3p, hsa-miR-4708-3p, hsa-miR-4722-3p, hsa-miR-4741, hsa-miR-4753-3p, hsa-miR-4768-5p, hsa-miR-4778-5p, hsa-miR-484, hsa-miR-5047, hsa-miR-5189-3p, hsa-miR-520f-3p, hsa-miR-539-5p, hsa-miR-541-3p, hsa-miR-5681a, hsa-miR-6085, hsa-miR-6134, hsa-miR-616-3p, hsa-miR-624-3p, hsa-miR-636, hsa-miR-6508-3p, hsa-miR-654-5p,
hsa-miR-660-3p, hsa-miR-671-5p, hsa-miR-6716-5p, hsa-miR-6719-3p, hsa-miR-6727-3p, hsa-miR-6729-3p, hsa-miR-6730-3p, hsa-miR-6731-5p, hsa-miR-6733-5p, hsa-miR-6735-5p, hsa-miR-6739-5p, hsa-miR-6743-3p, hsa-miR-6745, hsa-miR-6747-3p, hsa-miR-6748-5p, hsa-miR-6756-5p, hsa-miR-6759-3p, hsa-miR-6762-5p, hsa-miR-6766-5p, hsa-miR-6769a-5p, hsa-miR-6769b-5p, hsa-miR-6788-5p, hsa-miR-6809-3p, hsa-miR-6813-5p, hsa-miR-6832-3p,
hsa-miR-6833-3p, hsa-miR-6845-5p, hsa-miR-6846-3p, hsa-miR-6850-3p, hsa-miR-6851-5p, hsa-miR-6859-3p, hsa-miR-6871-5p, hsa-miR-6873-5p, hsa-miR-6878-5p, hsa-miR-6879-5p, hsa-miR-6885-5p, hsa-miR-6887-3p, hsa-miR-6895-5p, hsa-miR-7152-5p, hsa-miR-7843-5p, hsa-miR-7974, hsa-miR-8085, hsa-miR-92a-2-5p, hsa-miR-9500
